AURKB
Homo sapiens, miEAA, miRTarBase mature

microRNAs (11):
hsa-let-7e-5p hsa-miR-92a-3p hsa-let-7b-5p hsa-miR-24-3p hsa-let-7i-5p hsa-miR-155-5p hsa-miR-148a-3p hsa-miR-125b-5p hsa-miR-124-3p hsa-miR-16-5p hsa-let-7a-5p
